Organism: Homo sapiens
Source: Enrichr library Rare Diseases AutoRIF ARCHS4 Predictions
Set type: genes associated with a disease
Resource: https://amp.pharm.mssm.edu/geneshot/

Genes (200):
AKT1S1, CALR, P4HB, PLEKHM2, SIRPA, SEC61A1, NR1H3, TOM1, CTSZ, ARAP1, GRINA, NPL, MMP14, CTSA, UBTD1, ZDHHC5, TCIRG1, TREM2, TSPAN4, SPHK1, GNB2, TKT, SBNO2, SEPTIN9, FURIN,
HEXB, SURF4, CD276, COPG1, SQSTM1, CD151, NAGLU, PCYT2, SLAMF8, CD163, MOGS, ENG, OGFR, PLEKHO2, CTSL, ADAM9, FLNA, PLD3, ACP2, TNS3, WDR81, PDXK, PGD, TFE3, SRC,
MERTK, GANAB, SLC37A2, ISY1-RAB43, CLPTM1, FTL, PLOD3, AMDHD2, MAFG, CCR1, CCDC71, RAB5C, NPC1, VPS18, CLCN7, ME1, MVD, MYO9B, CMKLR1, GRN, VAC14, CD68, SLC39A13, TMEM63B, GALNT2,
HS1BP3, NPC2, CENPB, TPD52L2, CTSD, METRNL, PSAP, KLF16, FAM20C, CSF1R, PPIF, EMILIN2, KIAA0930, APH1A, PNPLA6, CAPZB, GAA, SLC39A7, LHFPL2, C1QC, POR, PLOD1, NEK6, TMBIM1, FCGRT,
CREG1, TTYH3, LRRC59, ACSS2, KCNJ5-AS1, PC, CHPF2, TMEM127, FPR3, RAPGEF1, FUCA1, PACSIN2, NUCB1, TWF2, SLC38A10, ACTN1, ABCC1, OSCAR, RAB7B, PLXND1, IGF2R, GNS, SLC4A2, TLN1, NIBAN2,
VASP, LSS, HMOX1, ACP5, SZRD1, CD14, MGAT1, LRP10, ZYX, GBA1, CAPNS1, STAB1, TMED9, CYP27A1, MAN1B1, SLC15A3, LAMP1, IFI30, APOC1, C1QA, ERF, KCNK13, MMP9, FLII, EIF4G1,
AP1B1, PKD2L1, LASP1, BAX, SRXN1, RAB35, TBC1D2, VSIG4, CYFIP1, WDR1, ABHD12, LGMN, LMNA, HDLBP, ACLY, ARHGAP31, SLC16A3, TAOK2, MAPKAPK2, RRBP1, SLC49A3, MAN2B1, VAT1, NCEH1, ITGB5,
NCLN, ATP13A3, GNA12, HM13, PKM, FADS2, NACC1, RAB20, GNAI2, PI4K2A, CAPG, SDF4, GM2A, UNC93B1, PLA2G7, ANXA5, NDST1, TPRA1, CD81, CTSB, INSIG1, ABCD1, CEBPB, RNH1, PRKCSH

Set: Corneal dystrophy crystalline of Schnyder
